ZNF816 (zinc finger protein 816)
Homo sapiens, ChEA3 tissue library, fibroblast

Content: genes co-expressed with the factor in samples of this tissue

Co-expressed genes (300):
HSD17B13, COMMD10, SPDYE21, RPS6P20, RP11-640M9.4, DCAF13, RP11-183E9.2, ZNF490, F2RL3, CTC-250P20.1, KBTBD12, RBM41, RP11-434D12.1, RP11-771F20.1, CH507-254M2.5, RP11-301M17.2, SUGT1, FAM197Y6, TMEM14DP, GSTT4, RP11-151F5.2, PRELID3BP1, SLC7A9, DNAAF8, AC110926.4,
RP11-44I10.5, IGKV2D-19, SSX14P, CTD-2290C23.2, RP11-536C10.22, HMGB1P45, CEP70, OR5BP1P, RP11-148O7.2, DEFB107A, IGHV3-30-2, RBMY2XP, CYP2B6, CYCTP, RP11-383J24.2, IGHV3-33-2, RP11-696N14.3, RP11-280K24.6, TNR, LL0XNC01-220B11.1, DMRTC2, RP11-463J7.3, AOC4P, NEK2P4, DEFB108E,
SLC11A1, BRK1P2, GSTM4, RP11-348M3.6, RP11-432M8.6, COQ10B, ATP5MGP5, USP9YP19, LLPAC-136A2.1, RP5-964H19.4, CTD-2144E22.11, FAM218BP, RP11-517B11.6, CTD-2537L20.1, FHIT, TAAR7P, CTC-457E21.10, MLIP, E2F4P1, KRTAP3-4P, CTD-2117L12.3, MRPS18CP4, EIF5P1, CTSE, DGCR5,
DEFB107B, RP11-760D2.9, LELP1, RP11-191A15.1, SMARCE1P1, TMEM14B, ZNF675, RP11-75N20.2, USP9YP29, PHKG1P4, OR4K6P, RP11-163O19.10, FAM153B, ARL2BPP2, CTD-2206N4.5, RNASE12, NCSTNP1, MTND5P4, RP11-80F22.16, OR5M14P, CRTAM, ARHGAP15, OR8K4P, ATP5MGP7, AC093787.1,
GTF2IP22, RP11-600G3.1, TBC1D3P3, RP11-536C10.17, RP11-428I12.1, ZDHHC20P2, RBMY1D, RAB28P4, C1DP5, RP11-269M20.2, CTD-2183H9.3, IGKV2-19, CT476828.11, CT476828.22, AC006335.11, RBMY1A3P, PRY2, HMHB1, AC010141.8, PRY, CSF2RBP1, IFT81, RP11-436P7.1, AC007322.1, PRYP6,
TMEM207, SIGLEC8, MYF6, PRYP4, RP11-382A18.3, OR11J5P, TTTY25P, WFDC9, PHB1P1, RP11-20E23.1, RP11-179H18.8, RP11-652G5.1, HMGB3P16, IGHVII-74-1, RP11-383B24.3, TSNAX, CTD-3105H18.5, OR1E3, MTCO1P54, CCDC90B, RP11-754I20.1, IGKV2-29, VN1R7P, SRIP3, RPS28P8,
RP11-96C23.12, PGAM1P13, AC144838.3, IGHVIII-76-1, CXADRP2, RP4-717M23.2, RP11-632K21.6, VN1R74P, TRIM64DP, OR5H6, RP1-73A14.2, DPPA5P1, AGGF1P9, RP11-169D4.3, RP11-43A1.1, RP11-643N23.1, RP11-701I24.1, B3GALNT2P1, RP11-520H14.1, MYCBPAP, NPM1P33, TRBV5-7, RP11-308N19.5, RP5-874C20.6, RARRES2P6,
CTD-2593A12.2, TRIM51DP, MTND6P24, RP11-928F19.3, IGHVIII-26-1, NOS2P1, IFNA14, RP11-529P9.1, RP1-69B13.2, OR2U1P, RPS29P28, PRAMEF32P, RP11-134L4.2, RP11-169K19.1, SOX5P1, OR5AP2, FFAR3, AC073091.2, RP11-166N6.3, AC005794.1, NLRP9P1, FXYD6P2, RP11-68D16.1, IGHV3-63, OR52P1,
OR4B2P, RP11-544M22.3, RP11-223J15.2, CYP2C44, FAM25EP, RPSAP22, EIF5AP2, TFPI, IGHV3-79, RP11-588F10.1, CD1A, RBP3, TMEM202, ZNF847P, PRAMEF29P, NMNAT1P1, COX6B1P6, OR2J1, OR11G2, RP11-464D20.2, RP11-51I5.1, RP1-139D8.6, DDX39AP1, GJA8, LEUTX,
RP11-511P7.4, RP3-342P20.2, OR52K1, RP11-204E4.4, RPL7P22, CDY15P, AC092162.2, RP11-211N8.6, METTL5, AC005033.6, RP4-576H24.2, COX6CP4, GRAMD4P4, RP11-841C19.4, OR7E111P, OR13D1, GCNT1P4, RP11-10F11.2, RP11-336N8.1, FUT1, RP1-97D16.1, RP11-40H19.1, RPL23AP56, ELF5, GAPDHP16,
GIMAP3P, SLC47A1P1, LYZL4, SUB1, RP11-80F22.8, VN2R10P, ANKRD62P1, AF241726.2, RP11-101E19.7, RP11-676F20.2, IGKV1OR1-1, RP11-305B6.1, TMEM225, VN1R8P, RP11-547L9.1, DUX4L47, H3P41, RP1-261G23.4, NTF6B, OOSP1, CTC-523E23.10, SCGB2B3P, C3orf85, VENTXP3, RBMY1B,
FRG2JP, CTBP2P3, KRTAP25-1, PRMT5P1, AC087499.7, SALL4P7, RP11-38J22.2, PDE6H, CIMIP7, RP11-136I13.2, DYTN, RP11-231E6.3, RP11-109G23.1, RP13-492C18.2, CINP, FTH1P25, IGHVII-60-1, EIF5P2, DNAH9, RP1-274L7.3, RP11-701B6.1, ZNF442, CARS1P1, PEBP1P3, RP11-734C14.2
